# Myb complex

Organism: Homo sapiens
Source: Gene Ontology annotations
Aspect: cellular component
Evidence codes: IBA biological aspect of ancestor; IDA direct assay; IEA electronic annotation

A multisubunit complex consisting of Myb and other proteins that regulates site specific DNA replication, gene amplification and transcriptional repression.

Genes annotated directly (3):
- FLNA (filamin A): part of, IDA PMID:18548008
- LIN37 (lin-37 DREAM MuvB core complex component): part of, IBA
- MYBL2 (MYB proto-oncogene like 2): part of, IEA

Identifier: GO:0031523
Synonyms: Myeloblastosis proto-oncogene protein complex
Parent terms: is a nuclear protein-containing complex
